Cell type: Central memory T cell, Heart
Species: Mus musculus
Database: CellMarker 2.0
Cell Ontology: CL:0000813
Papers: Single-Cell RNA Sequencing Identifies Intra-Graft Population Heterogeneity in Acute Heart Allograft Rejection in Mouse. Frontiers in immunology 2022 (PMID 35222420)
Tissue: Heart
Condition: normal

Marker genes (3):
- Tcf7 (transcription factor 7, T cell specific): experiment (PMID 35222420)
- Cd69 (CD69 antigen): experiment (PMID 35222420)
- Lef1 (lymphoid enhancer binding factor 1): experiment (PMID 35222420)
